microRNA set: cell communication
Species: Mus musculus
Database: miEAA, miRPathDB GO Biological process mature

microRNAs (8):
mmu-miR-1191b-3p, mmu-miR-186-5p, mmu-miR-1a-3p, mmu-miR-206-3p, mmu-miR-466b-5p, mmu-miR-466c-5p, mmu-miR-466o-5p, mmu-miR-7650-3p
